Organism: Homo sapiens
Source: Harmonizome dataset Pathway Commons Protein-Protein Interactions
Set type: interacting protein
Association: protein-protein associations from low-throughput or high-throughput protein-protein interaction data
Measurement: association by data aggregation

Genes (2332):
A1CF AAK1 AAMP AARS1 ABCD3 ABCE1 ABCF1 ABCF3 ABLIM1 ABLIM3 ABT1 ACACA ACAD11 ACADM ACAT1 ACLY ACO2 ACOT8 ACOT9 ACOX1 ACP1 ACSM2B ACSM3 ACTA2 ACTB
ACTBL2 ACTC1 ACTG1 ACTG2 ACTL6A ACTN1 ACTN3 ACTN4 ACTR1A ACTR2 ACTR3 ADAMTSL4 ADD1 ADD3 ADNP AFDN AFG2A AGBL1 AGL AGO1 AGO2 AGO3 AGRN AHCY AHNAK
AHSA1 AIFM1 AIMP1 AIMP2 AK2 AKAP1 AKAP11 AKAP8 AKAP8L AKAP9 AKR7A2 ALB ALDH18A1 ALDH1B1 ALDH2 ALDH3A2 ALDH9A1 ALDOA ALDOC ALKBH2 ALKBH5 ALKBH7 ALYREF AMPD1 ANAPC1
ANAPC2 ANAPC5 ANAPC7 ANK2 ANKFY1 ANKHD1 ANKRD17 ANKRD30B ANLN ANP32A ANP32B ANXA1 ANXA11 ANXA2 ANXA4 ANXA6 ANXA7 AP1B1 AP2A1 AP2B1 AP2M1 AP2S1 AP3D1 APEX1 API5
APOB APOBEC3B APOBEC3C APOE APRT APTX AQR ARCN1 ARF1 ARF5 ARFGEF2 ARFIP1 ARG1 ARGLU1 ARHGAP21 ARHGEF1 ARHGEF2 ARHGEF4 ARHGEF6 ARID1A ARID3A ARID3B ARL2 ARNT ARPC1A
ARPC2 ARPC3 ARPC4 ARPC5 ARPC5L ARR3 ARRB1 ARRB2 ARSB ASAH1 ASB2 ASCC2 ASCC3 ASF1A ASF1B ASPH ATAD3A ATAD3B ATF2 ATG16L1 ATG2A ATG3 ATG4A ATG4B ATG7
ATIC ATP1A1 ATP1A2 ATP2A2 ATP5F1A ATP5F1B ATP5F1C ATP5F1D ATP5ME ATP5MG ATP5PB ATP5PD ATP5PO ATP6V1G2 ATP9A ATXN2L AUH AURKA AURKB AZGP1 AZI2 BAG2 BAG4 BAIAP2L1 BANF1
BAZ1A BCAP31 BCAS2 BCKDHA BCL2L2-PABPN1 BCLAF1 BEND5 BICD1 BID BLVRB BMP2K BMS1 BOLA2 BPIFC BRD2 BRD4 BRD7 BRD8 BRI3BP BRIX1 BTAF1 BUB1 BUB1B BUB3 BUD23
BUD31 BYSL BZW1 C18orf32 C19orf53 C1QBP C8orf33 CACYBP CAD CALCOCO2 CALD1 CALM1 CALML5 CALR CAMK1D CAMK2D CAMK2G CAMKK2 CAMSAP3 CAND1 CANX CAPG CAPN1 CAPNS1 CAPRIN1
CAPZA1 CAPZA2 CAPZB CARD10 CARM1 CAT CAVIN1 CAVIN3 CBL CBLB CBR1 CBR3 CBS CBX3 CBX5 CCAR1 CCDC106 CCDC124 CCDC59 CCDC86 CCDC88C CCM2L CCNB1 CCNT1 CCT2
CCT3 CCT4 CCT5 CCT6A CCT7 CCT8 CD2AP CD4 CD59 CD81 CDC16 CDC20 CDC23 CDC27 CDC37 CDC42 CDC5L CDC73 CDH1 CDK1 CDK13 CDK2 CDK2AP1 CDK3 CDK4
CDK7 CDK9 CDKN2AIP CDSN CELF1 CELF2 CENPV CEP250 CFAP410 CFL1 CFL2 CGGBP1 CGN CHCHD1 CHCHD2 CHCHD3 CHD1L CHD3 CHD4 CHD8 CHEK1 CHERP CHLSN CHM CHMP2A
CHMP4B CHTF18 CHTOP CHUK CIRBP CIZ1 CKAP4 CKAP5 CKB CLASP1 CLASP2 CLCF1 CLIC1 CLINT1 CLNS1A CLPB CLPX CLTA CLTB CLTC CLTCL1 CMAS CMYA5 CNBP CNN1
CNN3 CNOT1 CNOT10 CNOT12 CNOT3 CNP CNTRL COA5 COA6 COASY COBLL1 COIL COL17A1 COL8A1 COLGALT1 COPA COPB1 COPB2 COPE COPG1 COPG2 COPRS COPS5 CORO1B CORO1C
COXFA4 CPNE1 CPOX CPSF1 CPSF2 CPSF3 CPSF6 CPSF7 CPT1A CRKL CRYBG1 CSDE1 CSE1L CSNK1A1 CSNK1A1L CSNK2A1 CSNK2A2 CSNK2B CSTA CSTB CSTF1 CSTF2 CSTF3 CTCF CTNNA1
CTNNB1 CTNND1 CTPS1 CTSA CTSD CTSH CTTN CUL1 CUL2 CUL3 CUL4A CUL4B CUL5 CWC15 CWC27 CWF19L1 CWF19L2 CYCS CYP2C8 CYP4Z2P DAP3 DAPK3 DARS1 DARS2 DAZAP1
DBN1 DBR1 DCAF1 DCC DCD DCTN2 DCXR DDA1 DDB1 DDB2 DDOST DDR1 DDRGK1 DDX1 DDX17 DDX18 DDX19A DDX19B DDX20 DDX21 DDX23 DDX24 DDX27 DDX28 DDX39A
DDX39B DDX3X DDX3Y DDX41 DDX42 DDX46 DDX47 DDX5 DDX50 DDX54 DDX55 DDX56 DDX6 DECR1 DECR2 DEK DENND3 DEPDC7 DGAT2L7P DGKE DGKZ DHCR24 DHRS2 DHX15 DHX16
DHX30 DHX36 DHX38 DHX57 DHX8 DHX9 DIAPH1 DICER1 DIDO1 DIMT1 DIS3 DIS3L2 DKC1 DLAT DLD DLGAP4 DLST DLX4 DMAP1 DNAAF4 DNAH1 DNAH2 DNAJA1 DNAJA2 DNAJB1
DNAJB11 DNAJB5 DNAJB6 DNAJC10 DNAJC13 DNAJC7 DNAJC9 DNM1L DNM2 DNMT1 DNTTIP1 DOCK5 DOCK7 DOCK8 DOK1 DOK6 DOK7 DPF2 DPY30 DR1 DRAP1 DRG1 DSC1 DSC2 DSG1
DSG4 DSP DST DTYMK DUS3L DUT DYNC1H1 DYNC1I2 DYNC1LI1 DYNC1LI2 DYNC2H1 DYNLL1 EBNA1BP2 ECH1 ECPAS ECT2 EDC4 EEA1 EEF1A1 EEF1A1P5 EEF1A2 EEF1B2 EEF1D EEF1E1 EEF1G
EEF2 EFTUD2 EGFR EHD1 EHD4 EHHADH EHMT1 EIF1AX EIF2A EIF2AK2 EIF2AK4 EIF2B1 EIF2B2 EIF2B4 EIF2D EIF2S1 EIF2S2 EIF2S3 EIF3A EIF3B EIF3C EIF3CL EIF3D EIF3E EIF3F
EIF3G EIF3H EIF3I EIF3K EIF3L EIF3M EIF4A1 EIF4A2 EIF4A3 EIF4B EIF4E EIF4E3 EIF4EBP3 EIF4G1 EIF4G2 EIF4G3 EIF4H EIF5 EIF5A EIF5A2 EIF5B EIF6 ELAVL1 ELF2 ELP1
EMD EMG1 EML4 ENAH ENO1 ENO2 EP400 EPB41 EPB41L1 EPB41L2 EPB41L3 EPB41L5 EPDR1 EPN1 EPPK1 EPRS1 EPS15 EPS15L1 EPS8L2 ERAL1 ERCC1 ERCC4 ERCC6L ERH ERI1
ERLIN1 ESD ESF1 ESR1 ESR2 ESRP2 ESYT1 ESYT2 ETF1 ETV6 EWSR1 EXOC2 EXOC4 EXOC5 EXOC7 EXOSC1 EXOSC10 EXOSC2 EXOSC3 EXOSC4 EXOSC5 EXOSC6 EXOSC7 EXOSC9 EZR
F7 F8 FAF1 FAM120A FAM151B FAM91A1 FANCD2 FANCI FAR1 FARP1 FARSB FASN FASTKD2 FAU FBL FBXO22 FCF1 FEN1 FER FERMT1 FERMT3 FGFBP1 FHOD1 FIP1L1 FKBP4
FLCN FLG FLG2 FLII FLNA FLNB FLNC FLOT1 FMR1 FN1 FNIP1 FNTA FOXK1 FOXK2 FSCN1 FTO FTSJ3 FUBP1 FUBP3 FUS FXR1 FXR2 FYCO1 G3BP1 G3BP2
GABARAP GABARAPL1 GABARAPL2 GAK GALK1 GANAB GAPDH GAR1 GARS1 GART GATAD2A GCC2 GCN1 GDF15 GEMIN2 GEMIN4 GEMIN5 GEMIN6 GFAP GIGYF1 GLA GLG1 GLRX3 GLUD1 GLYR1
GM2A GMDS GMFB GMPPA GMPS GNAI2 GNAI3 GNAS GNB1 GNB1L GNB2 GNB3 GNB4 GNL2 GNL3 GOLGA2 GOLGA3 GOLGA4 GOLGA7 GOLGB1 GP1BB GPATCH4 GPC4 GPC6 GPI
GPKOW GPRC5A GPS2 GRB2 GRB7 GRPEL1 GRSF1 GRWD1 GSDME GSK3A GSK3B GSN GSPT1 GSTK1 GSTM1 GSTM3 GSTP1 GTF2B GTF2E1 GTF2E2 GTF2I GTF3C1 GTF3C2 GTF3C3 GTF3C4
GTF3C5 GTPBP1 GTPBP10 GTPBP4 GUCY2F GUF1 GULP1 GVINP1 GYG1 GYS1 H1-0 H1-1 H1-10 H1-2 H1-3 H1-4 H1-5 H2AC12 H2AC13 H2AC14 H2AC19 H2AC20 H2AC21 H2AC25 H2AC4
H2AC6 H2AC7 H2AJ H2AX H2AZ2 H2BC1 H2BC11 H2BC12 H2BC12L H2BC13 H2BC14 H2BC15 H2BC17 H2BC18 H2BC21 H2BC26 H2BC3 H2BC5 H2BC7 H2BC9 H3-3A H3-4 H3C15 H3C2 H4C6
HACD3 HADHA HADHB HARS1 HARS2 HAT1 HAUS2 HAUS7 HAX1 HBA2 HBE1 HBG1 HBG2 HBS1L HBZ HCFC1 HCFC2 HDAC1 HDAC2 HDAC6 HDLBP HEATR1 HEATR4 HEBP1 HELLS
HERC5 HEXIM1 HEXIM2 HIC2 HIP1 HIP1R HIRA HK2 HKDC1 HLA-B HLTF HMGA1 HMGA2 HMGB1 HMGB2 HMGB3 HNF4A HNRNPA0 HNRNPA1 HNRNPA1L2 HNRNPA2B1 HNRNPA3 HNRNPAB HNRNPC HNRNPCL1
HNRNPD HNRNPDL HNRNPF HNRNPH1 HNRNPH2 HNRNPH3 HNRNPK HNRNPL HNRNPLL HNRNPM HNRNPR HNRNPU HNRNPUL1 HNRNPUL2 HP1BP3 HPRT1 HPSE HR HRNR HS2ST1 HSCB HSD17B10 HSD17B4 HSD17B8 HSDL2
HSP90AA1 HSP90AA2P HSP90AB1 HSP90AB2P HSP90B1 HSPA12A HSPA1B HSPA1L HSPA4 HSPA4L HSPA5 HSPA6 HSPA7 HSPA8 HSPA9 HSPB1 HSPD1 HSPE1 HSPH1 HTATSF1 HTR7 HTRA1 HUWE1 HYOU1 IARS1
ICAM1 IDS IFI16 IGF2BP1 IGF2BP2 IGF2BP3 IGF2R IGHG1 IGHG2 IGHM IGKV1-5 IGSF8 IK IKBKB IKBKE IKBKG ILF2 ILF3 IMMT IMP3 IMPDH2 INPPL1 INTS1 INTS3 INTS6
INTS8 IPO5 IPO7 IPO9 IQCB1 IQGAP1 IQGAP2 IQSEC1 IRGQ IRS4 ISG20L2 IST1 ISY1 ITCH ITGA4 ITGA5 ITGB4 ITPK1 ITPR3 ITSN2 JUP KANK2 KANSL1 KARS1 KATNAL2
KBTBD6 KCMF1 KCNAB1 KCNAB2 KCNH2 KCTD12 KDM1A KEAP1 KHDRBS1 KHSRP KIDINS220 KIF11 KIF21A KIF2A KIF2C KIF4A KIFC1 KLB KLHL12 KMT5C KNL1 KPNA2 KPNB1 KRI1 KRT1
KRT10 KRT13 KRT14 KRT15 KRT16 KRT17 KRT18 KRT19 KRT2 KRT24 KRT27 KRT3 KRT31 KRT33B KRT35 KRT4 KRT5 KRT6A KRT6B KRT6C KRT7 KRT71 KRT73 KRT75 KRT76
KRT77 KRT78 KRT8 KRT80 KRT82 KRT85 KRT9 KTN1 KYAT3 LACTB LAD1 LAMA5 LAMB1 LAMB2 LANCL1 LARP1 LARP1B LARP4 LARP4B LARS1 LAS1L LBR LCK LDHA LDHB
LENG9 LEO1 LETM2 LGALS1 LGALS3BP LGALS7B LGMN LIG3 LIMA1 LIMS1 LIN28B LIN7A LIN7C LLGL1 LLGL2 LLPH LMNA LMNB1 LMO7 LONP1 LRPPRC LRRC1 LRRC15 LRRC40 LRRC47
LRRC59 LRRFIP2 LRRK2 LRWD1 LSG1 LSM1 LSM12 LSM14A LSM14B LSM2 LSM3 LSM4 LSM6 LSM7 LTV1 LUC7L LUC7L2 LUC7L3 LUZP1 LUZP2 LYAR LYPLA1 LYPLA2 LYZ MACF1
MACROD1 MACROH2A1 MAD1L1 MAGED1 MAGEE2 MAGT1 MAMDC2 MAP1A MAP1B MAP1LC3A MAP1S MAP2K4 MAP2K7 MAP3K1 MAP3K11 MAP3K14 MAP3K8 MAP4 MAP4K4 MAP7 MAP7D1 MAPK1 MAPK14 MAPK8 MAPRE1
MARCKS MARCKSL1 MARK1 MARK2 MARK3 MARK4 MARS1 MAT2A MATR3 MAX MBNL1 MCCC1 MCCC2 MCF2L MCM2 MCM3 MCM4 MCM5 MCM7 MDH2 MDN1 ME2 MED1 MED12 MED12L
MED13 MED14 MED16 MED17 MED23 MED24 MED27 MED4 MELK MEMO1 MET METTL1 METTL16 METTL17 MFAP4 MGME1 MICU1 MICU2 MIDEAS MIF MKI67 MLEC MLF2 MLLT1 MME
MOB1A MOGS MORF4L2 MOV10 MPG MPHOSPH10 MPO MPP2 MPRIP MRE11 MRM1 MRPL11 MRPL12 MRPL15 MRPL16 MRPL17 MRPL18 MRPL19 MRPL22 MRPL40 MRPL41 MRPL43 MRPL44 MRPL45 MRPL48
MRPL9 MRPS11 MRPS12 MRPS14 MRPS15 MRPS16 MRPS17 MRPS18B MRPS18C MRPS2 MRPS21 MRPS22 MRPS23 MRPS26 MRPS27 MRPS28 MRPS31 MRPS34 MRPS35 MRPS5 MRPS7 MRPS9 MRTO4 MSH2 MSH3
MSH6 MSI2 MTA2 MTA3 MTAP MTDH MTFMT MTHFD1 MTHFD1L MTPN MTREX MVP MYBBP1A MYC MYCBP2 MYH10 MYH13 MYH14 MYH4 MYH7 MYH7B MYH9 MYL12A MYL6 MYLK2
MYO15B MYO18A MYO1A MYO1B MYO1C MYO1D MYO3B MYO6 NAA10 NAA15 NAA38 NACA NACA2 NACC1 NAE1 NAP1L1 NAP1L4 NAPA NARS1 NARS2 NASP NAT10 NBN NBPF8 NBR1
NCAPD2 NCAPD3 NCAPH NCBP1 NCOA3 NCOA5 NCOA7 NCOR1 NDC80 NDUFA2 NDUFS1 NDUFS3 NEBL NEDD4 NEDD8 NEFH NEK1 NEK9 NELFA NELFB NELFCD NELFE NEXN NF1 NFATC2IP
NFIA NFKB1 NFKB2 NFKBIA NFKBIB NIBAN2 NIF3L1 NIP7 NIPBL NIPSNAP1 NIPSNAP2 NKRF NKTR NME1 NME2 NMT1 NOA1 NOB1 NOC2L NOC3L NOC4L NOL7 NOLC1 NOM1 NONO
NOP10 NOP14 NOP16 NOP2 NOP53 NOP56 NOP58 NOP9 NPLOC4 NPM1 NQO1 NQO2 NRF1 NRG1 NRIP1 NSF NSMAF NSRP1 NSUN2 NSUN4 NSUN5 NTN1 NTPCR NUAK1 NUCLEOLIN
NUDC NUDT1 NUDT16 NUDT16L1 NUDT21 NUF2 NUFIP2 NUMA1 NUP107 NUP153 NUP155 NUP188 NUP205 NUP210 NUP214 NUP88 NUP93 NUSAP1 NXF1 OAT OBSL1 OFD1 OGDH ORC2 ORC3
OXSR1 P4HA2 P4HB PABPC1 PABPC1L PABPC3 PABPC4 PABPC5 PABPN1 PACS1 PAFAH1B3 PAICS PAIP1 PAIP2 PAK1IP1 PAK4 PALM2AKAP2 PARN PARP1 PARP2 PARVA PARVB PATL1 PAWR PBRM1
PBXIP1 PCBD1 PCBP1 PCBP2 PCBP3 PCCA PCCB PCM1 PCMT1 PCNA PCNT PDCD10 PDCD4 PDCD6 PDCD6IP PDE4DIP PDF PDHA1 PDHB PDIA3 PDIA4 PDIA6 PDLIM7 PDPK1 PDXK
PEBP1 PECR PEF1 PEG10 PEG3 PELO PELP1 PES1 PFDN2 PFKFB3 PFKL PFKM PFKP PFN1 PFN2 PGAM2 PGAM5 PGD PGGT1B PGK1 PHB1 PHB2 PHF3 PHF5A PHGDH
PI4KA PIAS1 PIAS2 PICALM PIGK PIK3R2 PIK3R4 PIM1 PIN1 PIP PIP4K2A PKM PKN1 PKN2 PKP1 PKP3 PLCD3 PLEC PLK1 PLOD1 PLOD3 PLRG1 PLS3 PMVK PNKP
PNN PNO1 PNP PNPLA6 POF1B POFUT2 POLB POLD1 POLD2 POLD3 POLDIP2 POLDIP3 POLG POLG2 POLR1A POLR1B POLR1C POLR1E POLR1F POLR1G POLR2A POLR2B POLR2C POLR2D POLR2E
POLR2H POLR2I POLR3A POLR3B POLR3C POLR3D POLR3E POLR3F POLRMT POM121 POP1 POP4 POP5 POTEE POTEF POTEKP PPA1 PPFIA1 PPIA PPID PPIG PPIH PPIL1 PPIL4 PPL
PPM1A PPM1B PPM1D PPP1CA PPP1CB PPP1CC PPP1R10 PPP1R12A PPP1R9B PPP2CA PPP2R1A PPP2R2B PPP3CA PPP3CB PPP6R3 PPRC1 PPT1 PRAME PRCC PRDX1 PRDX2 PRDX3 PRDX4 PRDX6 PREPL
PRH2 PRKAA1 PRKAA2 PRKAB1 PRKAB2 PRKACA PRKAG1 PRKAG2 PRKAR1A PRKAR2A PRKCA PRKCD PRKCI PRKCSH PRKCZ PRKDC PRKRA PRMT1 PRMT5 PROSER2 PRP4K PRPF19 PRPF3 PRPF31 PRPF38B
PRPF39 PRPF4 PRPF6 PRPF8 PRPH PRRC2A PRRC2C PSIP1 PSMA1 PSMA2 PSMA4 PSMA6 PSMA7 PSMB1 PSMB2 PSMB4 PSMB5 PSMB6 PSMC1 PSMC2 PSMC3 PSMC4 PSMC5 PSMC6 PSMD1
PSMD11 PSMD12 PSMD13 PSMD2 PSMD3 PSMD4 PSMD7 PSMD9 PSME3 PSPC1 PSTPIP2 PTBP1 PTBP2 PTBP3 PTCD1 PTCD3 PTGES3 PTK2 PTK2B PTPN11 PTPN23 PTRH1 PTRH2 PUF60 PUM1
PUM3 PURA PURB PUS1 PUS7 PUS7L PWP1 PYCR1 PYCR3 PYGL PYM1 QARS QKI QPCT RAB10 RAB11FIP5 RAB15 RAB1A RAB33B RAB35 RAB39A RAB3GAP2 RAB7A RAC1 RAC2
RACGAP1 RACK1 RAD18 RAD21 RAD50 RAE1 RAI14 RALY RAMAC RAN RANBP1 RANBP2 RANBP6 RANBP9 RANGAP1 RAP1B RAP2B RARS1 RARS2 RASAL3 RASSF1 RASSF5 RAVER1 RBBP4 RBBP5
RBBP6 RBBP7 RBM10 RBM12 RBM12B RBM14 RBM15 RBM15B RBM17 RBM19 RBM22 RBM25 RBM26 RBM27 RBM28 RBM3 RBM34 RBM39 RBM4 RBM42 RBM43 RBM45 RBM47 RBM4B RBM7
RBMX RBMXL2 RCBTB1 RCC1 RCC2 RCN1 RCN2 RCOR1 RDX RECQL REL RELA RELB RFC1 RFC2 RFC3 RFC4 RFC5 RFX1 RFX5 RIF1 RIMS2 RMDN3 RNASEH1 RNF130
RNF17 RNF2 RNF32-DT RNMT RNPS1 RO60 ROCK2 RPA1 RPA2 RPA3 RPF2 RPL10 RPL10A RPL10L RPL11 RPL12 RPL13 RPL13A RPL13AP3 RPL14 RPL15 RPL17 RPL18 RPL18A RPL19
RPL21 RPL22 RPL23 RPL23A RPL24 RPL26 RPL26L1 RPL27 RPL27A RPL28 RPL29 RPL3 RPL30 RPL31 RPL32 RPL34 RPL35 RPL35A RPL36 RPL36A RPL36AL RPL37 RPL37A RPL38 RPL3L
RPL4 RPL5 RPL6 RPL7 RPL7A RPL7L1 RPL8 RPLP0 RPLP1 RPLP2 RPN1 RPN2 RPP30 RPP38 RPS10 RPS11 RPS12 RPS14 RPS15 RPS15A RPS16 RPS17 RPS18 RPS19 RPS19BP1
RPS2 RPS20 RPS21 RPS23 RPS24 RPS25 RPS26 RPS27 RPS27A RPS27L RPS28 RPS29 RPS3 RPS3A RPS4X RPS4Y1 RPS4Y2 RPS5 RPS6 RPS6KA1 RPS6KA3 RPS6KA4 RPS6KA6 RPS6KB2 RPS7
RPS8 RPS9 RPSA RPTN RPUSD2 RPUSD3 RRBP1 RRP1 RRP12 RRP1B RRS1 RSL1D1 RTCA RTCB RTRAF RUVBL1 RUVBL2 RXRB S100A10 S100A11 S100A16 S100A2 S100A6 S100A7 S100A8
S100A9 SACK1H SAFB SAFB2 SAG SAMHD1 SAR1B SARS1 SART1 SART3 SATB1 SCAF11 SCAF4 SCAF8 SCAP SCIN SCN1A SCRIB SCYL2 SDAD1 SDC3 SDCBP SDHA SDHB SEC11A
SEC11C SEC13 SEC16A SEC23A SEC23B SEC24A SEC24B SEC24C SEC31A SEC31B SEC61A1 SEH1L SEMG2 SENP3 SEPTIN2 SEPTIN7 SEPTIN9 SERBP1 SERPINB12 SERPINB13 SERPINB2 SERPINB3 SERPINB4 SERPINH1 SET
SETX SF1 SF3A1 SF3A2 SF3A3 SF3B1 SF3B2 SF3B3 SF3B4 SF3B5 SFI1 SFN SFPQ SGPL1 SHC1 SHMT2 SHOC2 SHROOM3 SIK2 SIK3 SIN3A SIPA1L2 SKIC3 SKIC8 SLC1A3
SLC25A13 SLC25A3 SLC25A4 SLC25A5 SLC25A6 SLC27A2 SLC2A1 SLC3A2 SLC7A6 SLIRP SLK SLTM SLX9 SMAD6 SMARCA4 SMARCA5 SMARCAD1 SMARCAL1 SMARCB1 SMARCC1 SMARCC2 SMARCD1 SMARCE1 SMC1A SMC2
SMC3 SMC4 SMCHD1 SMN2 SMTN SMU1 SMURF1 SMURF2 SNAPC4 SND1 SNRNP200 SNRNP27 SNRNP40 SNRNP70 SNRPA SNRPA1 SNRPB SNRPB2 SNRPC SNRPD1 SNRPD2 SNRPD3 SNRPE SNRPF SNRPG
SNU13 SNW1 SNX12 SNX2 SNX3 SOS1 SOX15 SPATS2L SPCS1 SPCS2 SPCS3 SPECC1 SPECC1L SPEN SPG7 SPIN1 SPIN3 SPINDOC SPOUT1 SPP1 SPR SPRR1B SPTAN1 SPTBN1 SPTBN2
SQSTM1 SREK1 SRI SRM SRP14 SRP54 SRP68 SRP72 SRP9 SRPK1 SRPK2 SRPRA SRPRB SRPX SRRM1 SRRM2 SRRT SRSF1 SRSF10 SRSF11 SRSF2 SRSF3 SRSF4 SRSF5 SRSF6
SRSF7 SRSF9 SSB SSBP1 SSR1 SSR4 SSRP1 SSUH2 STAB1 STAG2 STAT3 STAT5B STAU1 STBD1 STIP1 STK10 STK24 STK3 STK31 STK33 STK38 STK4 STMN1 STOM STOML2
STON2 STRAP STRBP SUB1 SUGT1 SUMO1 SUMO3 SUPT16H SUPT4H1 SUPT5H SUPV3L1 SURF4 SURF6 SVIL SYCP2 SYK SYMPK SYNCRIP SYNE1 SYNGAP1 SYNPO TAB1 TAF1 TAF15 TAF5L
TAGLN2 TANC2 TANK TAOK2 TARDBP TARS1 TARS2 TBC1D15 TBC1D2B TBK1 TBKBP1 TBL1XR1 TBL2 TCEAL1 TCERG1 TCF3 TCOF1 TCP1 TDP1 TDRD5 TECR TEFM TENM3 TEX10 TF
TFAM TFB2M TFG TFPI TFRC TGM1 TGM3 THAP1 THAP11 THBS1 THOC2 THOC6 THRAP3 THUMPD1 THYN1 TIA1 TIAL1 TICAM2 TIMM50 TJP1 TJP2 TLN1 TLN2 TMC1 TMED1
TMED10 TMED2 TMED7 TMED9 TMEM109 TMEM160 TMEM214 TMOD3 TMPO TNFAIP2 TNIK TNIP2 TNK1 TNK2 TNKS TNPO1 TNRC6B TOE1 TOGARAM1 TOMM34 TOP1 TOP2A TOP2B TOP3A TOX4
TP53 TP53BP1 TPI1 TPM1 TPM2 TPM3 TPM4 TPR TPX2 TRA2A TRA2B TRAP1 TRIM11 TRIM21 TRIM24 TRIM25 TRIM28 TRIM29 TRIM41 TRIM45 TRIM56 TRIP12 TRIP13 TRMT112 TRMT1L
TRMT2A TRMT6 TRMT61A TRMT61B TRPV4 TRRAP TRUB1 TSG101 TSLIG2 TSLIG3A TSLIG3B TSLIG3C TSN TSR1 TSR2 TTBK2 TTC21B TTC9C TTLL12 TTN TUBA1A TUBA1B TUBA1C TUBA3C TUBA4A
TUBA8 TUBB TUBB1 TUBB2A TUBB3 TUBB4A TUBB4B TUBB6 TUBG1 TUBGCP2 TUBGCP3 TUBGCP4 TUFM TUT4 TWF1 TXN TYMS U2AF1 U2AF2 U2SURP UACA UBA5 UBA52 UBAP2L UBB
UBC UBD UBE2L3 UBE2M UBE2N UBE2NL UBE2O UBE2S UBL4A UBL5 UBN1 UBR3 UBR4 UBR5 UBTF UCHL5 UCK2 UFL1 UGDH UHRF1 ULK3 UMPS UNC45A UNC80 UPF1
UPF2 USO1 USP10 USP11 USP24 USP34 USP39 USP7 USP9X UTP14A UTP18 UTP23 UTP3 UTRN VAMP8 VAPA VARS1 VARS2 VASP VAV2 VAV3 VCAM1 VCL VCP VDAC1
VDAC2 VDAC3 VIM VMAC VPS33A VPS33B VPS35 VPS36 VPS41 VPS51 VSIG8 VTA1 VTN WBP2 WBP4 WDFY3 WDR1 WDR11 WDR18 WDR26 WDR33 WDR36 WDR45B WDR5 WDR6
WDR62 WDR77 WNK4 WRNIP1 WWP1 WWP2 XAB2 XPA XPO1 XPO5 XPOT XRCC1 XRCC5 XRCC6 XRN2 YAE1 YARS1 YARS2 YBEY YBX1 YBX3 YEATS4 YES1 YLPM1 YTHDC2
YTHDF1 YTHDF2 YTHDF3 YWHAB YWHAE YWHAG YWHAH YWHAQ YWHAZ ZBTB1 ZBTB7C ZC2HC1A ZC3H11A ZC3H14 ZC3H15 ZC3H18 ZC3H4 ZC3HAV1 ZC3HAV1L ZC3HC1 ZCCHC3 ZCCHC8 ZFP91 ZFR ZNF326
ZNF510 ZNF512B ZNF638 ZNF787 ZRANB2 ZSWIM9 ZYX

Gene list: RPS13
ribosomal protein S13. Ribosomes, the organelles that catalyze protein synthesis, consist of a small 40S subunit and a large 60S subunit. Together these subunits are composed of 4 RNA species and approximately 80 structurally distinct proteins. This gene encodes a ribosomal protein that is a component of the 40S subunit. The protein belongs to the S15P family of ribosomal proteins. It is located in the cytoplasm. The protein has been shown to bind to the 5.8S rRNA in rat. The gene product of the E. coli ortholog (ribosomal protein S15) functions at early steps in ribosome assembly. This gene is co-transcribed with two U14 small nucleolar RNA genes, which are located in its third and fifth introns. As is typical for genes encoding ribosomal proteins, there are multiple processed pseudogenes of this gene dispersed through the genome. [provided by RefSeq, Jul 2008] (NCBI Entrez Gene Database, 6207)
Link: http://www.ncbi.nlm.nih.gov/gene/6207
